Disease: systemic lupus erythematosus 17
Species: Homo sapiens
Database: GenCC gene-disease validity submissions
Identifier: MONDO:0859083

Genes (1):
- TLR7 (toll like receptor 7): moderate (x-linked, ClinGen) PMID:35477763 PMID:38324161; moderate (x-linked, PanelApp Australia) PMID:32706371 PMID:35477763; moderate (x-linked, Baylor College of Medicine Research Center) PMID:35477763 PMID:38324161
